GO term: lipid homeostasis
Species: Sus scrofa
Database: Gene Ontology annotations
Description: Any process involved in the maintenance of an internal steady state of lipid within an organism or cell.
Identifier: GO:0055088
Parent terms: is a chemical homeostasis
Child terms with annotated genes: fatty acid homeostasis (8); acylglycerol homeostasis (28); phospholipid homeostasis (12); sterol homeostasis (65); intracellular sphingolipid homeostasis (5)
Aspect: biological process
Evidence codes: IBA biological aspect of ancestor; IEA electronic annotation; ISS sequence or structural similarity

Genes annotated directly (3):
- FITM2 (fat storage inducing transmembrane protein 2): involved in, IBA; IEA; ISS
- SAR1B (secretion associated Ras related GTPase 1B): involved in, ISS; IEA
- CCDC127 (coiled-coil domain containing 127): involved in, ISS; IEA

Genes annotated directly: involved in, IEA (13):
ANGPTL3, APOA4, ATP13A2, CEBPA, DDX3X, NR1D2, NR1H3, OR10J5, PNPLA8, RAB30, SURF4, TREM2, USF2

Genes annotated directly: involved in, IBA (12):
- TLCD3B (TLC domain containing 3B)
- PNPLA1 (patatin like phospholipase domain containing 1)
- ABHD8 (abhydrolase domain containing 8)
- PNPLA3 (patatin like phospholipase domain containing 3)
- PNPLA4 (patatin like domain 4, phospholipase and triacylglycerol lipase)
- PNPLA2 (patatin like phospholipase domain containing 2)
- TLCD4 (TLC domain containing 4)
- CLN8 (CLN8 transmembrane ER and ERGIC protein)
- ABHD5 (abhydrolase domain containing 5, lysophosphatidic acid acyltransferase)
- TLCD3A (TLC domain containing 3A)
- FITM1 (fat storage inducing transmembrane protein 1)
- ADCK1 (aarF domain containing kinase 1)

Further genes annotated to more specific terms (87):
LIPC ORMDL2 RILP ANGPTL4 CES1 PLPP6 CYP7B1 ABCG8 RCN3 ABCA3 PNLIPRP2 DCTN1 ABCG4 LIPG PRKAA1 ORMDL3 LAMTOR1 APOA1 OSBPL9 TTC39D HDAC9 TSKU MYLIP OSBPL1A APOC4
OSBPL10 CD24 ABCA5 HSDL2 TMEM97 TLCD2 ABCD1 PLA2G12B CYP39A1 LIMA1 GPHRA RAB18 NR1H4 PNLIP CYP7A1 ABCG5 MTLN ANGPTL8 LDLRAP1 GRAMD1B ABCA1 LCAT OSBPL8 TLCD1 ABCA2
EPHX2 TTC39B PCSK9 INSIG1 LRP5 MED13 ORMDL1 NPC1 IL18 FBN1 APOA5 SCARB1 OSBPL11 POLD1 FUNDC2 ENPP7 LDAH NR1H2 HNF4A GPIHBP1 APOB NR1D1 RALY APOE INS
SOAT2 APOC3 LPL PNLIPRP3 PNLIPRP1 SOAT1 LDLR NPC1L1 RTN4 ABCG1 DGAT1 MTTP
